# histone H4 reader activity

Organism: Candida albicans SC5314
Source: Gene Ontology annotations
Aspect: molecular function
Evidence codes: IBA biological aspect of ancestor

A histone reader that specifically binds either to an unmodified histone H4 or a form modified by a post-translational modification on a specific residue. The most common PTMs on histones are methylation, acetylation and phosphorylation.

Genes annotated directly (1):
- CGA1: enables, IBA

Further genes annotated to more specific terms (1):
PWP1

Identifier: GO:0140008
Parent terms: is a histone reader activity
Child terms with annotated genes: histone H4K20me3 reader activity (1)
